Organism: Homo sapiens
Source: Orphanet rare diseases and associated genes

Associated genes (2):
- CBFA2T3 (CBFA2/RUNX1 partner transcriptional co-repressor 3): part of a fusion gene, PMID:23153540
- GLIS2 (GLIS family zinc finger 2): part of a fusion gene, PMID:23153540

Disease: Acute megakaryoblastic leukemia in children without Down syndrome
Identifier: ORPHA:329469
Parent terms: is a Acute megakaryoblastic leukemia
